Organism: Homo sapiens
Source: Enrichr library CellMarker Augmented 2021
Set type: marker genes of a cell type
Resource: http://biocc.hrbmu.edu.cn/CellMarker/

Genes (101):
- ADAM9 (ADAM metallopeptidase domain 9)
- ADGRF4 (adhesion G protein-coupled receptor F4)
- AHNAK2 (AHNAK nucleoprotein 2)
- AJUBA (ajuba LIM protein)
- ALDH1A3 (aldehyde dehydrogenase 1 family member A3)
- ANO6 (anoctamin 6)
- ANXA2 (annexin A2)
- ANXA8 (annexin A8)
- ANXA8L1 (annexin A8 like 1)
- ARSJ (arylsulfatase family member J)
- ATP8B1 (ATPase phospholipid transporting 8B1)
- BDKRB2 (bradykinin receptor B2)
- BNC1 (basonuclin zinc finger protein 1)
- CAPN2 (calpain 2)
- CAST (calpastatin)
- CAV1 (caveolin 1)
- CAV2 (caveolin 2)
- CD109 (CD109 molecule)
- CD59 (CD59 molecule (CD59 blood group))
- CLCA2 (chloride channel accessory 2)
- CLDN1 (claudin 1)
- COL12A1 (collagen type XII alpha 1 chain)
- COL17A1 (collagen type XVII alpha 1 chain)
- CPA4 (carboxypeptidase A4)
- EGFR (epidermal growth factor receptor)
- EHD2 (EH domain containing 2)
- EMP1 (epithelial membrane protein 1)
- EPHA2 (EPH receptor A2)
- FAM114A1 (family with sequence similarity 114 member A1)
- FGFBP1 (fibroblast growth factor binding protein 1)
- FRMD6 (FERM domain containing 6)
- FZD6 (frizzled class receptor 6)
- GJB3 (gap junction protein beta 3)
- GJB5 (gap junction protein beta 5)
- GPR87 (G protein-coupled receptor 87)
- GPX8 (glutathione peroxidase 8 (putative))
- GSDMC (gasdermin C)
- HNRNPA1P33 (heterogeneous nuclear ribonucleoprotein A1 pseudogene 33)
- IL20RB (interleukin 20 receptor subunit beta)
- ITGA2 (integrin subunit alpha 2)
- ITGA3 (integrin subunit alpha 3)
- ITGAV (integrin subunit alpha V)
- ITGB1 (integrin subunit beta 1)
- ITGB6 (integrin subunit beta 6)
- KLF5 (KLF transcription factor 5)
- KRT14 (keratin 14)
- KRT15 (keratin 15)
- KRT16 (keratin 16)
- KRT16P6 (keratin 16 pseudogene 6)
- KRT17 (keratin 17)
- KRT5 (keratin 5)
- KRT6A (keratin 6A)
- KRT6B (keratin 6B)
- KRT7 (keratin 7)
- KRT80 (keratin 80)
- LAMA3 (laminin subunit alpha 3)
- LAMB3 (laminin subunit beta 3)
- LAMC2 (laminin subunit gamma 2)
- LIMA1 (LIM domain and actin binding 1)
- LOX (lysyl oxidase)
- LTBP2 (latent transforming growth factor beta binding protein 2)
- MET (MET proto-oncogene, receptor tyrosine kinase)
- MYO1C (myosin IC)
- MYOF (myoferlin)
- NLRP10 (NLR family pyrin domain containing 10)
- NTF4 (neurotrophin 4)
- NTN4 (netrin 4)
- OSMR (oncostatin M receptor)
- PERP (p53 apoptosis effector related to PMP22)
- PHLDB2 (pleckstrin homology like domain family B member 2)
- PKP1 (plakophilin 1)
- PLAU (plasminogen activator, urokinase)
- PPIC (peptidylprolyl isomerase C)
- PRSS23 (serine protease 23)
- PTHLH (parathyroid hormone like hormone)
- RAET1G (retinoic acid early transcript 1G)
- REEP3 (receptor accessory protein 3)
- RHOD (ras homolog family member D)
- RNASE7 (ribonuclease A family member 7)
- S100A16 (S100 calcium binding protein A16)
- S100A2 (S100 calcium binding protein A2)
- S100A3 (S100 calcium binding protein A3)
- SCEL (sciellin)
- SEMA3C (semaphorin 3C)
- SERPINB13 (serpin family B member 13)
- SERPINB3 (serpin family B member 3)
- SERPINB5 (serpin family B member 5)
- SERPINB7 (serpin family B member 7)
- SERPINE1 (serpin family E member 1)
- SH3RF2 (SH3 domain containing ring finger 2)
- SNAI2 (snail family transcriptional repressor 2)
- SPRR1B (small proline rich protein 1B)
- SRPX2 (sushi repeat containing protein X-linked 2)
- TGFBI (transforming growth factor beta induced)
- THBS1 (thrombospondin 1)
- TM4SF1 (transmembrane 4 L six family member 1)
- TNS4 (tensin 4)
- TP63 (tumor protein p63)
- TRIM29 (tripartite motif containing 29)
- TWSG1 (twisted gastrulation BMP signaling modulator 1)
- VEGFC (vascular endothelial growth factor C)

Gene set: Progenitor cell:Corneal Epithelium
